muscle cell proliferation
Canis lupus familiaris, Gene Ontology annotations

The expansion of a muscle cell population by cell division.

Identifier: GO:0033002
Synonyms: myocyte proliferation
Parent terms: is a cell population proliferation
Child terms with annotated genes: striated muscle cell proliferation (4); smooth muscle cell proliferation (2)
Aspect: biological process
Evidence codes: IEA electronic annotation

Genes annotated directly (1):
- MEGF10 (multiple EGF like domains 10): involved in, IEA

Further genes annotated to more specific terms (6):
- BMP10 (bone morphogenetic protein 10)
- DDIT3 (DNA damage inducible transcript 3)
- DIPK2A (divergent protein kinase domain 2A)
- NAA35 (N-alpha-acetyltransferase 35, NatC auxiliary subunit)
- NOTCH1 (notch receptor 1)
- TGFB2 (transforming growth factor beta 2)
